Organism: Caenorhabditis elegans
Source: Gene Ontology annotations
Aspect: biological process
Evidence codes: IEA electronic annotation; IMP mutant phenotype

Genes annotated directly (2):
- let-413 (PDZ domain-containing protein;Protein Scribble homolog let-413): involved in, IMP (occurs in seam cell) PMID:34673778
- dlg-1 (Disks large homolog 1): involved in, IEA

Further genes annotated to more specific terms (1):
tbcd-1

GO term: apical junction assembly
The formation of an apical junction, a functional unit located near the cell apex at the points of contact between epithelial cells composed of the tight junction, the zonula adherens junction and the desmosomes, by the aggregation, arrangement and bonding together of its constituents.
Identifier: GO:0043297
Synonyms: apical junction complex assembly
Parent terms: is a cell-cell junction assembly
Child terms with annotated genes: zonula adherens assembly (1); bicellular tight junction assembly (1)
